transport along microtubule
Candida albicans SC5314, Gene Ontology annotations

The movement of organelles or other particles from one location in the cell to another along microtubules, driven by motor activity.

Identifier: GO:0010970
Synonyms: establishment of localization by movement along microtubule; movement along microtubule
Parent terms: is a microtubule-based movement; is a cytoskeleton-dependent intracellular transport; is a microtubule-based transport
Child terms with annotated genes: organelle transport along microtubule (9); protein transport along microtubule (1)
Aspect: biological process
Evidence codes: IBA biological aspect of ancestor

Genes annotated directly (1):
- CAALFM_CR10530WA (uncharacterized protein): involved in, IBA

Further genes annotated to more specific terms (10):
CAALFM_C102100WA CAALFM_C105120WA CAALFM_C111250WA CAALFM_CR01070WA KAR3 KAR9 MYO1 NIP100 STU2 VPS34
